microRNA set: MAPRE1
Species: Homo sapiens
Database: miEAA, miRTarBase mature

microRNAs (15):
- hsa-miR-10b-5p
- hsa-miR-122-5p
- hsa-miR-1253
- hsa-miR-1343-5p
- hsa-miR-196b-5p
- hsa-miR-3919
- hsa-miR-4468
- hsa-miR-5197-3p
- hsa-miR-6081
- hsa-miR-6809-5p
- hsa-miR-877-5p
- hsa-miR-92a-3p
- hsa-miR-93-3p
- hsa-miR-939-5p
- hsa-miR-98-5p
